Gene set: hypothalamus development
Species: Homo sapiens
Database: Harmonizome dataset GO Biological Process Annotations 2015
Description: The progression of the hypothalamus region of the forebrain, from its initial formation to its mature state. (Gene Ontology, GO_0021854)
Link: http://amigo.geneontology.org/amigo/term/GO:0021854
Set type: biological process

Genes (14):
BAX, CRH, CRHR1, ETS1, GSX1, LEF1, NCOA1, NKX2-6, NR0B1, RAB3GAP1, RAX, SOX3, SRD5A2, UQCRQ
